Tolmetin Action Pathway
Homo sapiens, PathWhiz, Enrichment Map gene sets

Identifier: PW000681

Genes (29):
- PTGES (prostaglandin E synthase)
- ALOX12B (arachidonate 12-lipoxygenase, 12R type)
- GGT1 (gamma-glutamyltransferase 1)
- ALOX15 (arachidonate 15-lipoxygenase)
- TBXAS1 (thromboxane A synthase 1)
- PRXL2B (peroxiredoxin like 2B)
- GPX1 (glutathione peroxidase 1)
- AKR1C3 (aldo-keto reductase family 1 member C3)
- ALOX5 (arachidonate 5-lipoxygenase)
- CYP2U1 (cytochrome P450 family 2 subfamily U member 1)
- ALOX15B (arachidonate 15-lipoxygenase type B)
- EPHX2 (epoxide hydrolase 2)
- PTGIS (prostaglandin I2 synthase)
- PTGDS (prostaglandin D2 synthase)
- CYP4F8 (cytochrome P450 family 4 subfamily F member 8)
- CYP2C8 (cytochrome P450 family 2 subfamily C member 8)
- CYP2J2 (cytochrome P450 family 2 subfamily J member 2)
- LTA4H (leukotriene A4 hydrolase)
- ALOX12 (arachidonate 12-lipoxygenase, 12S type)
- CYP4F2 (cytochrome P450 family 4 subfamily F member 2)
- CYP4F3 (cytochrome P450 family 4 subfamily F member 3)
- CYP4A11 (cytochrome P450 family 4 subfamily A member 11)
- LTC4S (leukotriene C4 synthase)
- CYP2B6 (cytochrome P450 family 2 subfamily B member 6)
- CYP2E1 (cytochrome P450 family 2 subfamily E member 1)
- PTGS2 (prostaglandin-endoperoxide synthase 2)
- PTGS1 (prostaglandin-endoperoxide synthase 1)
- PLA2G4B (phospholipase A2 group IVB)
- CBR1 (carbonyl reductase 1)
